PMC9377669-tx1c00392 Si 002.Xlsx-1160 PS-ZNF503 ZNF503
Homo sapiens, Enrichr library Rummagene transcription factors

Study: PMC9377669
Set type: gene sets mined from supplementary tables of open-access papers
Resource: https://rummagene.com/

Genes (753):
ATP6V0E1, FAM162B, APCDD1, JAKMIP2, CLDN11, WDR72, DMRT1, LTN1, NEK3, HSPA2, LHFPL6, ID1, PLEKHA2, CFAP97, SKAP2, ETV1, KCTD16, MSX1, DNAJC15, COLEC12, PAG1, TFPI2, SSTR1, AKR1C3, SERPINE1,
PRNP, VIL1, PSMA5, LY75-CD302, LIN7A, NIPBL, GABRB2, ZDBF2, MYCT1, PHLDA1, NSL1, PIK3C2A, TNFRSF11B, TBC1D23, SERPINB1, TNFRSF19, DAZ1, ANO4, KIF1A, HOXA3, ELAC1, CXCR4, USP45, APOBEC3H, NANOGP8,
IRX1, UNC93A, CUZD1, SYNE2, PARL, MARS1, FAT3, DAZ3, TRMT10A, CH25H, RGS16, HOXB3, WNT5B, FGF19, FAM167A, RASGRP2, GBX2, ZFR, AFF4, RHOB, HOXB2, PRDM5, ZC3HAV1L, SCD, RASSF4,
DIO2, SLC16A7, HSPA4L, OPRK1, RAB30, ZCCHC12, PCDH7, IGFBPL1, TMEM33, EGR3, ITGA9, RIN2, LIX1, AREG, AQP4, FGF2, GABBR2, TAP2, FZD1, AKR1C1, G0S2, ANKRD37, TM6SF1, FGF21, HES1,
ARHGAP5, VDAC3, LEFTY1, PCDH17, RBM41, KLF4, NTRK2, EIF5B, PLAGL1, GAL, CEBPB, EGR1, SPRY4, PRICKLE1, TTC3, PRR14L, H2AC8, CXCL5, HOXB1, RTKN2, ALG10, HOXA1, SECISBP2L, ZMYM2, MEIS2,
FOXA2, ABHD12B, MIXL1, TMTC3, NCAM1, AKR1C2, CDK6, LMO3, PRDM1, SULF2, GPM6A, ST8SIA4, LPAR4, FBXL13, FSD1L, PAPLN, AFDN, TNFAIP6, MAP7D2, DACH1, ABCA1, TENM2, PMCHL2, PUS7L, CHML,
CBL, KIF26B, CCT4, BOLA2B, SPP1, PDLIM3, CXCR2, ETS2, TNMD, DYNC1I1, UTRN, TMEFF2, JUN, PRKAA2, GPRIN3, HPGD, NHLH2, EPAS1, CDX1, TPR, NAA30, LCK, MEIOC, ACTG2, SLC16A3,
PAWR, XK, BCLAF1, PYY3, RPL38, MAFB, HERPUD1, MSX2, ARMH4, GDF15, MEGF10, CNTNAP2, DUSP4, OGFRL1, ZNF595, TBX3, SP5, EOMES, FBXL14, NUDCD2, DTNA, ABCG1, N4BP2, TFAP2A, SLC12A1,
ANXA3, S1PR3, ADGRG2, ZNF732, ZNF728, RASSF8, KNL1, RARB, BOLA2, CNTN1, ZNF726, NUCKS1, PRRX1, TAFA4, SLITRK5, ZNF703, KDR, G3BP1, H1-4, GNAL, SEMA3C, ATF5, RIT2, DLX5, APOBEC3F,
KRT19, PCDH19, TNFSF11, ST6GAL2, SLC38A4, SLC39A8, ADGRG6, MAP2, MINDY2, JMJD1C, IL17RD, APOBEC3B, RSRP1, FAM241A, RPL14, DDX6, SPRY2, IL15, HEY1, TCAF1, SMIM10, FANCB, PCSK9, TAGLN, ZNF711,
PTPN14, BDNF, VLDLR, FSTL5, SMCHD1, GDF3, STMN2, LMO2, SATB2, CD44, VMA21, TBC1D32, SLC7A11, SLC1A4, CCN1, LRRC2, RUNDC3B, ARRB1, RABGAP1L, WDHD1, SYT1, CPM, KLHL14, DST, PRKCB,
SKIDA1, DMXL1, NANOGP1, PCDH8, CHD9, MBNL3, SLC1A2, PLEKHH2, CXCL14, TMEM150C, MORF4L2, CALCA, HAS2, DLG1, NFE2L3, B3GALT5, SHISA2, CCDC18, RTN1, TLE4, ZDHHC21, SLF1, FAM76B, DKK4, DHRS2,
DUSP9, FOXP2, PGAP1, SOX2, HRK, PHACTR2, PRELID2, RUFY2, CALCR, RHOU, FLT1, PANK2, MKX, ID4, LY6G6D, KLF11, CDX2, SREK1, HS6ST2, CDH11, SMIM10L2B, TBXT, UNC5A, CHD2, NPTX2,
JDP2, EDNRB, PCDH9, PRSS35, CTH, NIBAN1, HOXB8, SOX3, FST, RORA, PTGR3, LIMCH1, CYP26A1, PCSK1, ESCO1, ATP6V0A4, SELENOP, KCTD12, DNER, HUNK, RAB3B, MRPS15, CFAP95, PAH, TTC39B,
VGLL3, SMG1, CENPF, ZFPM2, LPAR6, PITX2, PNN, PLCL2, DLK1, PPP4R4, PLPPR4, SLC10A4, H2BC5, LRATD1, HTR1D, STON2, RSF1, MED18, TRDMT1, FOS, BRCA2, DNAJC21, CCNA1, PRSS23, NRK,
DLGAP1, ARHGAP29, ZEB2, DSC2, PCK2, MT2A, UBE2QL1, MT1X, DAZ4, PRRC2C, RSPO3, HHEX, CRYBG1, NPL, TNFSF9, CREB5, LY75, NEFM, TMCC3, EGFL6, CLGN, RORB, SOCS1, SUPT16H, TWIST1,
ACSL1, NLGN1, RERG, RAC1, PTCHD1, MZT1, TAFA2, SCIN, PATJ, CSRNP3, WIF1, DUSP6, FAM13C, TTC29, ALG5, ZNF718, VPS13A, CBX4, NRXN3, PHLDB2, NODAL, FAM162A, SERPINB9, APOBEC3D, ZNF385C,
CACNA2D1, DKK1, MYRFL, BNC2, ZNF90, HOXA5, GUCY1B1, BOD1L1, LEF1, PLAAT1, LZTS1, ZNF208, AMIGO2, BICD1, GAS1, APOBEC3G, ZNF716, VSNL1, AURKA, MAMDC2, FZD3, ELAVL3, H2AC4, NANOG, STC2,
B3GNT7, TRIM9, FGF8, TIMP3, RAB3IP, PPP1R3B, TSC22D3, ZNF117, CEP290, LAMP5, PLAT, HINT3, SFPQ, EML1, RET, AP1AR, ZCCHC18, LRAT, BMP2, MECOM, SMC6, PAX3, WDR76, SEPTIN7, ADAMTS18,
RPS11, VCAN, POLR3G, PLA2G4A, HTR7, ANKRD12, FGD4, ARX, GADD45G, ANXA1, TRH, NKTR, LRCH2, FGF4, GLB1L3, ATRX, IFRD1, CCN2, ZNF490, FZD10, NAALAD2, DAZ2, GSAP, MLF1, AFF3,
ANKLE1, PMCHL1, THRB, THBS1, MPPED2, CCDC88A, RAB39B, PCDH18, RASEF, CDK1, FUT9, ARHGAP24, MGARP, IQCH, MMP16, SLC30A1, ETV4, NR5A2, TSHZ1, BDP1, ZNF708, ZNF99, AKR1C4, ACKR3, WDR17,
METTL9, PGK1, RBMS3, ZBTB10, EED, DDX17, ERI1, SFRP2, FBXO22, LIFR, PCDH10, FAR1, DDIT3, MFAP3L, TSGA10, H1-3, GREB1L, SHISA3, PLXNC1, PAQR9, WNT8A, STOX1, SMIM10L2A, AQP3, ME1,
SERPINE2, VEGFA, NEDD9, SFN, TAC1, MATCAP2, SLITRK4, DESI2, CTHRC1, SLIT2, NEFH, DAZL, RESF1, APELA, HNRNPU, SH2B3, CLMP, ABAT, EEF1D, ENC1, GADD45B, HEATR3, SP8, IGFBP7, SLC18A2,
ETS1, ALDH1L2, COL6A1, TMF1, NKX1-2, TMEM268, HMGCS1, P2RY1, BCL6, MYO5B, LEFTY2, EPHB1, HAS3, PROX1, TET2, CALB1, TNF, BRIP1, KIF21A, STC1, MAP9, GTSF1, LYPD1, CENPE, GAD1,
FILIP1L, FOSL1, ZNF770, SEMA6A, DDIT4, ARID5B, LAMP3, EEA1, ITGA4, ALG10B, DPP10, CLCN5, ESYT2, GPR83, MICU3, CHST15, RAB2A, FGF18, ASPM, INHBE, GULP1, PREX2, SNAI2, KCNT2, IKZF2,
TRIM2, CELF4, FOXG1, BST2, KMT2A, SFRP1, VWDE, OTX2, IER3, ACTA1, GABRA5, MSRB3, PHLDA2, ZFP64, MACC1, ZNF729, DUSP5, REL, VWA5B1, GATA4, RBM24, SMARCA2, PYHIN1, RBM20, TEX15,
MOBP, PPFIBP1, CYP1B1, MAFF, NCKAP1, ETV5, SLC25A13, AKAP9, PYY, ZNF91, TRIB3, CTCFL, ABCG2, RGMB, L1TD1, DIS3, FEZ1, ELOVL2, ZIC1, LAYN, KIF14, CHAC1, CDC42EP5, CCR7, GLS,
TMEM170B, LACC1, PNISR, PRTG, H1-2, FBLL1, CXCL6, INSM1, RANBP1, HAUS2, SOX9, SKIC3, MDM2, EPHA7, FABP7, PTGER4, SCNN1G, NRIP1, EDAR, PLK2, GOLGA4, RPAIN, RPL37AP8, RPL37A, FILIP1,
THBS2, DLX6, GEN1, HOXD1, DSEL, YBX3, CAV2, CCDC92, DCLK1, CCDC186, RBAK, ACTC1, PDZRN3, ZCCHC7, WLS, IGFBP3, CADM2, FGFBP3, LRRC3B, NRXN1, MATN3, ELMOD1, PNMA2, CDA, ST8SIA1,
B3GALNT1, ALOX5, GATM, MANEA, MNDA, DHRS3, ADGRV1, EPHA4, API5, STYX, PMCH, GPAT3, ATP1B3, UBE2D3, NASP, HEATR1, CPT1A, DENR, ZNF638, ZNF107, WNT5A, CCL26, EIF4G3, NFE2, AGTPBP1,
OSBPL8, SAMD4A, JCAD
